Organism: Homo sapiens
Source: Enrichr library Rummagene signatures
Set type: gene sets mined from supplementary tables of open-access papers
Resource: https://rummagene.com/

Labelled up (19):
ABR ACVR1B BACE1 CERT1 DCLK2 DYNC1H1 GNA12 MAPKAPK2 MFHAS1 MICAL2 MYO10 MYO9B PPP1CC RAB29 SLC15A4 SLC39A14 SORT1 ST8SIA4 TRAF7

Gene set: PMC9538974-JCB 202111137 TableS3.xlsx-AD16 EX527 Up Genes GO BP-Unnamed 124
Study: PMC9538974
